negative regulation of RNA polymerase II transcription preinitiation complex assembly
Saccharomyces cerevisiae S288C, Gene Ontology annotations

Any process that stops, prevents, or reduces the frequency, rate or extent of RNA polymerase II transcriptional preinitiation complex assembly.

Identifier: GO:0017055
Synonyms: down regulation of RNA polymerase II transcriptional preinitiation complex assembly; down-regulation of RNA polymerase II transcriptional preinitiation complex assembly; downregulation of RNA polymerase II transcriptional preinitiation complex assembly; negative regulation of RNA polymerase II transcriptional pre-initiation complex assembly; negative regulation of RNA polymerase II transcriptional pre-initiation complex biosynthesis; negative regulation of RNA polymerase II transcriptional preinitiation complex assembly
Parent terms: is a negative regulation of protein-containing complex assembly; is a regulation of RNA polymerase II transcription preinitiation complex assembly; is a negative regulation of transcription initiation by RNA polymerase II
Regulates: negatively regulates RNA polymerase II preinitiation complex assembly
Aspect: biological process
Evidence codes: IDA direct assay

Genes annotated directly (2):
- NCB2 (negative cofactor 2 transcription regulator complex subunit NCB2): involved in, IDA PMID:11283253
- BUR6 (negative cofactor 2 transcription regulator complex subunit BUR6): involved in, IDA PMID:11283253

Complexes and other annotated entities (1):
- Negative cofactor 2 transcriptional regulator complex: involved in, IDA PMID:11283253
